# GSK554170A

Organism: Homo sapiens
Source: Probes & Drugs

Targets (44):
- RPS6KA5 (ribosomal protein S6 kinase A5): inhibitor; biochemical pActivity 5.79
- RPS6KB1 (ribosomal protein S6 kinase B1): inhibitor; biochemical pActivity 5.76
- AKT1 (AKT serine/threonine kinase 1): inhibitor; biochemical pActivity 6.28; cellular pActivity 5.68
- AKT2 (AKT serine/threonine kinase 2): inhibitor; biochemical pActivity 6.21
- STK16 (serine/threonine kinase 16): inhibitor; biochemical pActivity 5.76
- CDK17 (cyclin dependent kinase 17): inhibitor; biochemical pActivity 5.62
- GSK3B (glycogen synthase kinase 3 beta): inhibitor; biochemical pActivity 6.53
- PIK3CD (phosphatidylinositol-4,5-bisphosphate 3-kinase catalytic subunit delta): inhibitor; biochemical pActivity 6.9
- TBK1 (TANK binding kinase 1): biochemical pActivity 6.14
- PAK4 (p21 (RAC1) activated kinase 4): inhibitor; biochemical pActivity 7.07
- PRKACB (protein kinase cAMP-activated catalytic subunit beta): inhibitor; biochemical pActivity 6.05
- TGFBR1 (transforming growth factor beta receptor 1): inhibitor; biochemical pActivity 5.65
- PRKACG (protein kinase cAMP-activated catalytic subunit gamma): inhibitor; biochemical pActivity 6.11
- ROCK2 (Rho associated coiled-coil containing protein kinase 2): inhibitor; biochemical pActivity 6.07
- JAK2 (Janus kinase 2): inhibitor; biochemical pActivity 7.6
- IKBKE (inhibitor of nuclear factor kappa B kinase subunit epsilon): inhibitor; biochemical pActivity 5.63
- MARK2 (microtubule affinity regulating kinase 2): inhibitor; biochemical pActivity 6.13
- PIK3CA (phosphatidylinositol-4,5-bisphosphate 3-kinase catalytic subunit alpha): inhibitor; biochemical pActivity 6.75
- PKN1 (protein kinase N1): inhibitor; biochemical pActivity 6.43
- PI4KB (phosphatidylinositol 4-kinase beta): inhibitor; biochemical pActivity 6.06
- RPS6KA1 (ribosomal protein S6 kinase A1): biochemical pActivity 5.6
- ROCK1 (Rho associated coiled-coil containing protein kinase 1): cellular pActivity 5.6
- PRKG1 (protein kinase cGMP-dependent 1): inhibitor; biochemical pActivity 5.98
- TAOK2 (TAO kinase 2): inhibitor; biochemical pActivity 5.75
- PRKAG1 (protein kinase AMP-activated non-catalytic subunit gamma 1): inhibitor; biochemical pActivity 5.86
- MARK3 (microtubule affinity regulating kinase 3): inhibitor; biochemical pActivity 6.13
- GSK3A (glycogen synthase kinase 3 alpha): inhibitor; biochemical pActivity 6.62
- PRKCD (protein kinase C delta): inhibitor; biochemical pActivity 5.62
- PKN3 (protein kinase N3): inhibitor; biochemical pActivity 6.93
- PKN2 (protein kinase N2): inhibitor; biochemical pActivity 5.7
- MTOR (mechanistic target of rapamycin kinase): inhibitor; biochemical pActivity 6.25
- AKT3 (AKT serine/threonine kinase 3): biochemical pActivity 7.4
- PIM2 (Pim-2 proto-oncogene, serine/threonine kinase): inhibitor; biochemical pActivity 5.75
- PRKX (protein kinase cAMP-dependent X-linked catalytic subunit): inhibitor; biochemical pActivity 6.82
- PRKACA (protein kinase cAMP-activated catalytic subunit alpha): inhibitor; biochemical pActivity 5.95
- RPS6KA4 (ribosomal protein S6 kinase A4): inhibitor; biochemical pActivity 5.82
- PAK6 (p21 (RAC1) activated kinase 6): inhibitor; biochemical pActivity 7.26
- ADCK1 (aarF domain containing kinase 1): inhibitor; biochemical pActivity 5.82
- LATS1 (large tumor suppressor kinase 1): inhibitor; biochemical pActivity 6.56
- IRAK3 (interleukin 1 receptor associated kinase 3): inhibitor; biochemical pActivity 5.88
- CIT (citron rho-interacting serine/threonine kinase): inhibitor; biochemical pActivity 6.0
- CDC42BPB (CDC42 binding protein kinase beta): inhibitor; biochemical pActivity 5.61
- CDC42BPA (CDC42 binding protein kinase alpha): inhibitor; biochemical pActivity 5.84
- MARK4 (microtubule affinity regulating kinase 4): inhibitor; biochemical pActivity 6.0
